microRNA set: SERPINI1
Species: Homo sapiens
Database: miEAA, miRTarBase mature

microRNAs (1):
hsa-miR-21-5p
